Gene set: BLIMP PROLIFERATION REPRESSED
Species: Homo sapiens
Database: SignatureDB (Staudt laboratory)

Genes (90):
- ACTB
- ACTG2
- ACTL6A
- ADSS2
- ANP32A
- ARPC2
- AURKA
- BCKDHA
- DNPH1
- CDC123
- CDC20
- CDC37
- CDK1
- CDK2
- CDKN2C
- CHKA
- CKS1B
- CKS2
- CLPP
- CORO1A
- CSK
- CYFIP2
- DAXX
- DHFR
- DLEU2
- DNMT1
- DUT
- EIF2S2
- EIF4EBP1
- EXOSC5
- FTH1
- GMPS
- GNAI2
- GNAS
- GNB1
- GNB2
- GOT2
- GSK3A
- GSTP1
- HADH
- HIF3A
- IFI16
- IKZF1
- LCK
- LCP1
- LDHA
- MAP2K1
- MCM2
- MCM4
- MCM7
- MTHFD2
- MYBL2
- MYC
- NECAB3
- NOP56
- NPM1
- NTHL1
- ODC1
- PA2G4
- PARP1
- PCNA
- PHC2
- PHKG2
- PKMYT1
- PLK1
- PMS2P5
- POLD2
- PRIM1
- PRKDC
- PSMB9
- PTDSS1
- RAD23B
- RASSF7
- RB1
- RPA1
- RPS6KA1
- SCARB1
- SH3KBP1
- SREBF2
- TACC3
- TAF6
- TMSB4X
- TUBB
- TUBG1
- UCP2
- VEGFA
- WIPF1
- XRCC5
- XRCC6
- YWHAQ
